CYP4V2
Homo sapiens, miEAA, NPInter mature

microRNAs (30):
hsa-miR-106a-3p, hsa-miR-106b-3p, hsa-miR-1268a, hsa-miR-1284, hsa-miR-135a-5p, hsa-miR-135b-3p, hsa-miR-17-3p, hsa-miR-192-3p, hsa-miR-20a-3p, hsa-miR-20b-3p, hsa-miR-215-5p, hsa-miR-29a-3p, hsa-miR-3120-3p, hsa-miR-33b-3p, hsa-miR-4279, hsa-miR-4320, hsa-miR-452-3p, hsa-miR-515-3p, hsa-miR-519d-3p, hsa-miR-519e-3p, hsa-miR-526b-3p, hsa-miR-545-3p, hsa-miR-640, hsa-miR-642a-5p, hsa-miR-762,
hsa-miR-877-3p, hsa-miR-885-3p, hsa-miR-890, hsa-miR-93-3p, hsa-miR-942-5p
